# Depoestradiol

Organism: Homo sapiens
Source: DSigDB
Evidence: PubChem bioassay activity

Targets (5):
- AR (androgen receptor): Ratio Potency (uM) 0.291673 uM; Ratio Potency (uM) 0.401477 uM; Ratio Potency (uM) 1.11001 uM; Potency 2.4337 uM
- CYP19A1 (cytochrome P450 family 19 subfamily A member 1): Potency 61.1306 uM
- DRD3 (dopamine receptor D3)
- ESR1 (estrogen receptor 1): Potency 0.0005 uM; Ratio Potency (uM) 0.000755501 uM; Potency 0.0012 uM; Ratio Potency (uM) 0.00128826 uM
- NR3C1 (nuclear receptor subfamily 3 group C member 1): Potency 8.4852 uM; Potency 10.6822 uM
